Leukemia_Messina10_16genes
Homo sapiens, GeneSigDB

Table 4. PK Genes Specifically Expressed in B-NEG Patients Versus at Least 2 Other Groups PK indicates protein kinase; B-NEG  no known molecular abnormalities; STK  serine threonine kinase; TK  tyrosine kinase; SFK  Src family kinase; MAPK  mitogen-activated protein kinase; RTK  receptor with tyrosine kinase activity. P values <E 10 are reported as 0.

Tissue: Leukemia
Study organism: Human
Platform: affy_U133Plus2
Source paper: PMID 20564080, Table41

Genes (16):
PRKCB, HCK, RIPK2, KSR1, MAP3K3, STK17A, FYN, STK4, FLT3, PIM2, PRKCH, NPR1, DAPK1, RYK, CAMK1D, FLT1
